Disease: von Willebrand's disease 1
Species: Homo sapiens
Database: Rat Genome Database disease ontology annotations
Description: A von Willebrand's disease characterized by quantitative partial deficiency of circulating VWF that has material basis in heterozygous mutation in the VWF gene on chromosome 12p13.
Identifier: DOID:0060573
Synonyms: von Willebrand disease I; von Willebrand disease type 1; von Willebrand disease type I; VWD1; VWD, TYPE 1
Parent terms: is a von Willebrand's disease
Evidence codes: EXP inferred from experiment; IAGP association of genotype and phenotype; IDA direct assay; IEP expression pattern

Genes annotated directly (5):
- ITGA2B (integrin subunit alpha 2b): severity, IAGP PMID:15226188
- ITGA2 (integrin subunit alpha 2): severity, IAGP PMID:15226188
- VWF (von Willebrand factor): EXP from CTD; IAGP from ClinVar; IAGP from OMIM; 27 more
- CDH15 (cadherin 15): IAGP from ClinVar PMID:25741868
- PLAT (plasminogen activator, tissue type): treatment, IDA PMID:1419807

Shown not to apply (1):
- ITGA2 : no association, IAGP PMID:14652648
